Adenosylhomocysteine hydrolase deficiency
Homo sapiens, Enrichr library Rare Diseases AutoRIF ARCHS4 Predictions

Set type: genes associated with a disease
Resource: https://amp.pharm.mssm.edu/geneshot/

Genes (200):
ABCG8, ACLY, ACSM5, ACY1, ADH6, ADRM1, AGT, AGXT, AHCY, AHSG, AK4, ALB, ALDH4A1, AMBP, ANG, AP1M2, APEH, APOA5, APOC1, APOC2, APOC4-APOC2, APOH, APOM, ASGR1, ASGR2,
ASL, ATIC, C13orf42, C2, C4A, C5, C8A, C8B, CBS, CCT3, CCT4, CCT5, CCT6A, CCT7, CDC6, CERS2, COASY, CPB2, CSE1L, CYP2S1, CYP4A11, DCXR, DHCR7, DNMT3B, ECHS1,
EIF3B, EPHA1, EPOP, ETF1, F11, F12, F2, F7, FASTKD4, FGA, FGB, FGFR4, FGG, FGL1, FOXA3, FTCD, G3BP1, GJB1, GLDC, GLTPD2, GLUD1, GPT2, GPX4, HAO1, HGD,
HGFAC, HHLA1, HNRNPAB, HNRNPC, HNRNPF, HP, HPD, HPN, HPR, HSD17B4, HSD17B6, HSP90AB1, HSPD1, IDH1, IPO4, ISOC2, ITIH1, ITIH2, ITIH3, JPT2, L1TD1, LARP1, LSS, MAD2L2, MBL2,
MCM3, MCM4, MCM5, MDH2, MGST1, MLXIPL, MRPL12, MRPL28, MRPL37, MST1, MST1P2, MTHFD2, NECTIN2, NME2, NOLC1, NPM1, NPM3, ORM1, ORM2, OSGIN1, PA2G4, PAH, PAICS, PARP1, PC,
PCCB, PCK2, PCYT2, PDIA6, PGAM1, PGD, PHB1, PHC1, PHGDH, PIPOX, PLG, POLR3G, POR, POU5F1, PPIF, PRDX1, PRDX3, PRDX6, PROC, PRODH2, PSAT1, PSMA5, PSMB5, PTBP1, PYCR1,
QPRT, RAB17, RAN, RBPMS2, RCC1, RCC2, SAE1, SARDH, SDS, SEPHS1, SEPHS2, SERPINA1, SERPINA11, SERPINA4, SERPINA5, SERPIND1, SERPINF2, SHMT1, SHMT2, SLC16A1, SLC22A1, SLC25A1, SLC25A10, SLC25A13, SLC25A15,
SLC25A5, SLC38A3, SLC39A1, SLC39A14, SLC5A6, SLC7A3, SNRPB, SORD, TERF1, TF, TIMCC, TJP2, TKT, TRAP1, TRIM28, TRIM71, TUFM, UGP2, UGT2B10, USP44, VRTN, VTN, XRCC5, XRCC6, ZSCAN10
